Organism: Rattus norvegicus
Source: Gene Ontology annotations
Aspect: biological process
Evidence codes: IBA biological aspect of ancestor; ISO sequence orthology

Genes annotated directly (1):
- Myl2 (myosin light chain 2): acts upstream of or within, ISO | involved in, IBA

GO term: muscle cell fate specification
The process in which a cell becomes capable of differentiating autonomously into a muscle cell in an environment that is neutral with respect to the developmental pathway; upon specification, the cell fate can be reversed.
Identifier: GO:0042694
Parent terms: is a cell fate specification; part of muscle cell fate commitment
